Disease: primary ciliary dyskinesia 22
Species: Mus musculus
Database: Alliance of Genome Resources disease annotations
Description: A primary ciliary dyskinesia that is characterized by autosomal recessive inheritance with outer and inner dynein arm defect, recurrent respiratory infections, persistent rhinosinusitis, otitis media, chronic cough, variable presence of situs abnormalities, and has material basis in homozygous or compound heterozygous mutation in the ZMYND10 gene on chromosome 3p21.
Identifier: DOID:0110597
Synonyms: CILD22; primary ciliary dyskinesia 22, with or without situs inversus; ZMYND10-RELATED CONDITION
Parent terms: is a primary ciliary dyskinesia
Evidence codes: IEA electronic annotation; TAS traceable author statement

Associated genes (1):
- Zmynd10 (zinc finger, MYND domain containing 10): implicated, TAS (Zmynd10<tm1(KOMP)Wtsi>) PMID:29601588 | implicated via orthology, IEA based on ZMYND10 (Hsa)
